# JUN 27471255 ChIP-Seq Chondrocytes Mouse Rib (part 2 of 2)

Organism: Mus musculus
Source: Enrichr library ChEA 2022
Set type: target genes near binding peaks of a transcription factor in ChIP experiments
Resource: https://maayanlab.cloud/chea3/

Genes, continued:
Mturn, Mtus2, Mtx2, Mtx3, Mul1, Mustn1, Mvp, Mxd1, Mxd4, Mxi1, Myadm, Mybl2, Mydgf, Myh10, Myh11, Mylip, Mylk, Myo1e, Myo1h, Myof, Mysm1, Mzt1, N4bp2l1, N4bp2l2, Naa16,
Nabp2, Nadk, Naf1, Nagk, Naglu, Nagpa, Nanos1, Nans, Nap1l2, Napa, Napb, Naprt, Narf, Nars2, Nasp, Natd1, Nav2, Naxd, Naxe, Nbas, Nbdy, Nbea, Ncald, Ncam1, Ncaph,
Ncaph2, Ncbp3, Ncf2, Nck1, Nck2, Nckap5, Ncmap, Ncoa2, Ncoa3, Ncoa5, Ncoa7, Ncor1, Ncs1, Ndc80, Ndfip1, Ndnf, Ndor1, Ndrg4, Ndufa1, Ndufa10, Ndufa12, Ndufa2, Ndufa3, Ndufa6, Ndufa8,
Ndufab1, Ndufaf2, Ndufaf5, Ndufaf6, Ndufb10, Ndufb2, Ndufb5, Ndufb8, Ndufc2, Ndufs2, Ndufs3, Ndufs5, Ndufs6, Ndufs8, Ndufv1, Nebl, Necap2, Nectin2, Nek1, Nek11, Nek3, Nek6, Nek9, Nelfe, Nemp1,
Net1, Nfatc1, Nfatc2ip, Nfatc3, Nrf1, Nfib, Nfic, Nfix, Nfkbib, Nfkbid, Nfkbiz, Nfu1, Nfx1, Nfxl1, Nfyb, Ngrn, Nhlrc1, Nhlrc3, Nhp2, Nhsl2, Nid2, Nipa2, Nipsnap2, Nisch, Nit1,
Nkap, Nktr, Nle1, Nlgn2, Nlk, Nmd3, Nme1, Nme2, Nme7, Nmnat1, Nmral1, Nmrk1, Nmt1, Nmt2, Nnt, Noa1, Nob1, Nol11, Nol12, Nol3, Nol4l, Nol6, Nol8, Nol9, Nop10,
Nop14, Nop53, Nop56, Nop58, Notum, Npas3, Npat, Npc1, Npc2, Nploc4, Npm1, Npm3, Nppc, Npr1, Nprl3, Nqo1, Nr1h2, Nr4a1, Tec, Nras, Nrbp2, Nrde2, Nrep, Nrip1, Nrip3,
Nrk, Nrn1l, Nrp2, Nrxn3, Nsa2, Nsd1, Nsfl1c, Nsg1, Nsmaf, Nsmce2, Nsmce3, Nsmf, Nsun2, Nsun3, Nsun6, Nsun7, Nt5c, Nt5c3b, Nthl1, Ntmt1, Ntrk2, Nubpl, Nucb1, Nucb2, Nucks1,
Nudcd2, Nudcd3, Nudt13, Nudt16, Nudt16l1, Nudt2, Nudt21, Nudt3, Nudt4, Nudt6, Nufip2, Numb, Nup107, Nup133, Nup155, Nup214, Nup35, Nup50, Nup62cl, Nup88, Nup98, Nupr1, Nvl, Nxt1, Nxt2,
Nyap1, Oaz2, Ocrl, Ogdh, Ogfod2, Ogfod3, Ogg1, Oip5, Olfm1, Olfml2a, Oma1, Opa1, Ophn1, Orai2, Orc3, Orc5, Ormdl2, Ormdl3, Osbpl10, Osbpl11, Osbpl5, Osbpl6, Oscp1, Oser1, Osgepl1,
Osmr, Ost4, Ostm1, Otop3, Otub1, Otub2, Otud5, Otud6b, Otud7b, Otulin, Otulinl, Ovca2, Oxct1, Oxr1, Oxsr1, P3h4, P4htm, Pa2g4, Pabpc1, Pabpc4l, Pacc1, Pacrg, Pacrgl, Pacs1, Pafah1b1,
Pafah1b2, Pafah1b3, Pak2, Pak6, Pald1, Pam, Pank2, Paox, Papss1, Paqr3, Pard3, Parl, Parn, Parp11, Parp6, Parva, Pate1, Pate2, Patj, Pawr, Pax9, Pcbp3, Pcdh11x, Pcdhgc5, Pcgf3,
Pcgf5, Pcgf6, Pck2, Pcmtd2, Pcnt, Pcp4, Pcsk7, Pcyox1l, Pdcd2, Pdcd4, Pdcd5, Pdcd6, Pdcd7, Pdcl3, Pde10a, Pde2a, Pde3b, Pde4b, Pde4dip, Pde7a, Pde7b, Pde8b, Pdgfd, Pdgfra, Pdha1,
Pdhb, Pdhx, Pdia4, Pdia6, Pdik1l, Pdk1, Pdk2, Pdlim7, Pdp1, Pdpn, Pdrg1, Pdxk, Pdyn, Pdzd11, Pdzd2, Pdzrn4, Pecr, Pef1, Peli1, Pelo, Pelp1, Pemt, Penk, Per1, Pes1,
Pex10, Pex11b, Pex11g, Pex12, Pex13, Pex14, Pex16, Pex19, Pex2, Pex3, Pex6, Pfdn1, Pfdn5, Pfkfb3, Pgap1, Pgap2, Pgap3, Pgghg, Pggt1b, Pgm1, Pgpep1l, Pgrmc1, Phactr4, Phax, Pheta1,
Phf14, Phf20l1, Phf21a, Phf21b, Phf6, Phf7, Phgdh, Phip, Phka2, Phospho1, Phospho2, Phpt1, Phrf1, Phyh, Phyhd1, Pi4k2a, Pi4kb, Pias2, Pias3, Pid1, Piezo1, Piezo2, Piga, Pigb, Pigc,
Pigh, Pigl, Pigp, Pigq, Pigu, Pigv, Pigw, Pigx, Pih1d1, Pih1d2, Pik3c3, Pik3r4, Pimreg, Pin1, Pin4, Pink1, Pinx1, Pip4p2, Pip5k1a, Pir, Pisd, Pitpnb, Pitpnc1, Pja1, Pkia,
Pkig, Pkm, Pak1, Pknox1, Pkp4, Pla2g2e, Pla2g5, Plaa, Plaat1, Plaat3, Plagl2, Plau, Plcb1, Plcb3, Plcb4, Plcd1, Pld1, Plec, Plek, Plekha8, Plekhb2, Plekhg1, Plekhg5, Plekhh1, Plekhh2,
Plekhh3, Plekhj1, Plekhm1, Plekhm2, Plet1, Plgrkt, Plin3, Plin4, Plk1, Plk2, Plk3, Plk4, Plod3, Plp2, Plpp5, Plppr1, Plrg1, Plxna2, Pm20d1, Pmepa1, Pmpca, Pmpcb, Pms1, Pmvk, Pnisr,
Pnkd, Pno1, Pnpla3, Pnpla6, Pnpt1, Pofut4, Poglut2, Pola1, Polb, Poldip2, Pole, Pole3, Pole4, Polg2, Poli, Polq, Polr1a, Polr1b, Polr1c, Polr1d, Polr2c, Polr2d, Polr2e, Polr2g, Polr2i,
Polr2k, Polr2l, Polr2m, Pon2, Pon3, Pop1, Pou3f1, Pou3f3, Pou6f1, Ppan, Ppara, Ppard, Pparg, Ppargc1b, Ppcdc, Ppcs, Ppfia1, Ppfibp1, Ppia, Ppic, Ppid, Ppil3, Ppil4, Ppip5k2, Ppm1g,
Ppme1, Ppp1ca, Ppp1cc, Ppp1r12c, Ppp1r1b, Ppp1r36, Ppp1r3e, Ppp1r3f, Ppp1r7, Ppp1r8, Ppp1r9a, Ppp2cb, Ppp2r1b, Ppp2r2a, Ppp2r2d, Ppp2r3c, Ppp2r5c, Ppp2r5e, Ppp3cb, Ppp4c, Ppp4r3a, Ppp4r3b, Ppp6c, Ppp6r1, Pprc1,
Ppwd1, Praf2, Prcc, Prcp, Prdm15, Prdm16, Prdm2, Prdx2, Prdx5, Preb, Prelid3b, Prep, Prickle1, Prim2, Primpol, Prkaa1, Prkaa2, Prkag1, Prkar1a, Prkca, Prkcz, Prkdc, Prkra, Prkrip1, Prkx,
Prmt9, Proser3, Prpf3, Prpf38b, Prpf4, Prpf40a, Prpf40b, Prpf6, Prps1, Prpsap2, Prr14, Prr3, Prrc1, Prrc2c, Prrg1, Prrg2, Prrx2, Prss23, Prtg, Prx, Psd3, Psen1, Psenen, Pskh1, Psma1,
Psma5, Psma6, Psma7, Psmb1, Psmb2, Psmb5, Psmb6, Psmc2, Psmc3ip, Psmc5, Psmd12, Psmd13, Psmd14, Psmd3, Psmd4, Psmd8, Psme1, Psme2, Psme3, Psme4, Psmf1, Psmg2, Psmg4, Pspc1, Ptcd1,
Ptcd2, Pten, Ptges3, Ptges3l, Ptgr2, Pthlh, Ptk2, Ptk7, Ptov1, Ptp4a3, Ptpn13, Ptpn21, Ptpn23, Ptpn9, Ptpra, Ptprg, Ptprj, Ptprk, Ptprn2, Ptprs, Ptpru, Pts, Puf60, Pum1, Pum2,
Pum3, Pura, Pus7, Pus7l, Pwp1, Pwwp2a, Pwwp2b, Pwwp3b, Pxdc1, Pxk, Pmp22, Pxmp2, Pxylp1, Tns1, Pycr1, Qpctl, Qrich1, Qsox2, Qtrt1, Qtrt2, R3hcc1, R3hcc1l, R3hdm1, R3hdm4, Rab11a, Rab11fip1,
Rab12, Rab18, Rab20, Rab22a, Rab23, Rab24, Rab29, Rab30, Rab32, Rab33b, Rab35, Rab36, Rab39b, Rab3ip, Rab40b, Rab42, Rab4a, Rab4b, Rab5c, Rab6a, Rab8b, Rabac1, Rabep1, Rabep2, Rabgap1,
Rabggta, Rabggtb, Rabif, Rabl6, Racgap1, Rad17, Rad50, Rad51b, Rad54b, Rad54l2, Radil, Rae1, Raf1, Rai1, Ralgapa2, Ralgps2, Ranbp2, Ranbp6, Ranbp9, Rap1a, Rap1gap, Rap2a, Rapgef1, Rasa2, Rasa3,
Rasal2, Rasgef1b, Rasgef1c, Rasgrp3, Rasl11b, Rassf3, Rassf5, Raver1, Rb1, Rbbp5, Rbfa, Rbis, Rbks, Rbl2, Rbm15, Rbm19, Rbm22, Rbm27, Rbm28, Rbm34, Rbm38, Rbm39, Rbm4, Rbm41, Rbm45,
Rbm46, Rbm47, Rbm4b, Rbm5, Rbm6, Rbm8a, Rbms1, Rbms3, Rbx1, Rc3h2, Rcan2, Rcc1, Rcc1l, Rcn3, Rcor2, Rdh13, Rdh14, Rdm1, Reck, Reep2, Rem2, Rer1, Rerg, Retreg1, Retreg2,
Retreg3, Rex1bd, Rexo2, Rffl, Rflna, Rfwd3, Rfx1, Rfx3, Rfx7, Rfxap, Rgcc, Rgs19, Rgs20, Rgs3, Rgs7bp, Rhbdd1, Rhbdd2, Rhbdd3, Rhbdl1, Rhot1, Ric8a, Rilp, Rint1, Riox1, Cck,
Rlf, Rlim, Rmdn1, Rmdn3, Rmi2, Rmnd5b, Rnaseh1, Rnaseh2b, Rnaseh2c, Rnasel, Rnd2, Rnf10, Rnf111, Rnf121, Rnf122, Rnf123, Rnf141, Rnf144a, Rnf144b, Rnf149, Rnf157, Rnf185, Rnf187, Rnf214, Rnf216,
Rnf220, Rnf24, Rnf26, Rnf34, Rnf39, Rnf4, Rnf44, Rnf5, Rnf6, Rnf7, Rnf8, Rnft2, Rngtt, Rnh1, Rnpep, Rogdi, Romo1, Ropn1l, Ror1, Rora, Rorc, Rpa3, Rpap1, Rpf1, Rpf2, Rpgrip1,
Rpl10, Rpl11, Rpl14, Rpl15, Rpl18a, Rpl21, Rpl22l1, Rpl27, Rpl27a, Rpl3, Rpl30, Rpl32, Rpl34, Rpl35, Rpl36, Rpl38, Rpl4, Rpl41, Rpl6, Rpl7, Rpl7l1, Rplp1, Rpp14, Rpp21, Rps10,
Rps13, Rps14, Rps16, Rps18, Rps19, Rps19bp1, Rps21, Rps23, Rps25, Rps26, Rps3, Rps4x, Rps6, Rps6ka1, Rps6ka5, Rps6kb1, Rps6kc1, Rps9, Rptor, Rraga, Rras2, Rreb1, Rrm1, Rrp15, Rrp36,
Rrp7a, Rrp9, Rsl1d1, Rsl24d1, Rsu1, Rtel1, Rtf2, Rtl3, Rtl6, Rtl8c, Rtn4r, Rtraf, Rufy1, Rufy4, Rundc3a, Runx1, Runx1t1, Runx2, Rusc2, Ruvbl1, Rwdd1, Rwdd3, Rxrb, Rxylt1, Ryk,
S100a1, S100a10, S100a4, S100b, Saal1, Sac3d1, Sack1h, Sacs, Safb2, Samd12, Samhd1, Sap18, Sap30bp, Saraf, Sars2, Sash1, Sass6, Sat1, Satb1, Sbno2, Sbsn, Scaf1, Scaf11, Scamp1, Scara3,
Scarb1, Scarf2, Sccpdh, Scel, Scfd1, Scg2, Sclt1, Scml4, Scn8a, Scpep1, Scx, Scyl2, Scyl3, Sdad1, Sdcbp, Sde2, Sdf2l1, Sdhc, Sdhd, Sdk1, Sec11a, Sec11c, Sec23b, Sec23ip, Sec24a,
Sec24c, Sec24d, Sec61a2, Secisbp2, Selenoo, Selenos, Selenow, Sem1, Sema3e, Sema3g, Sema5a, Sema6b, Sema6d, Sema7a, Senp3, Senp8, Sephs1, Sepsecs, Sergef, Serinc1, Serp2, Serpinb8, Serpinb9, Serpinh1, Serpini1,
Sertad2, Sertad4, Sesn1, Sesn2, Setd3, Setd5, Setd6, Setd7, Setx, Aig1, Sf3b2, Sf3b5, Sf3b6, Sfpq, Sfr1, Sfrp4, Sfswap, Sfxn3, Sfxn5, Sgce, Sgk3, Sgms1, Sgms2, Sgo1, Sgpl1,
Sgsm2, Sgtb, Sh2b2, Sh2b3, Sh2d3c, Sh3bgrl2, Sh3bgrl3, Sh3gl3, Sh3glb1, Sh3kbp1, Shank3, Shb, Shc4, Shcbp1, She, Shisa4, Shld1, Shoc2, Shox2, Shpk, Shprh, Shq1, Shroom2, Sidt2, Sigmar1,
Sik1, Sike1, Simc1, Sin3b, Sipa1l1, Sipa1l3, Siral2, Sirt6, Sirt7, Siva1, Skil, Slbp, Slc10a3, Slc12a2, Slc12a4, Slc12a9, Slc13a4, Slc16a1, Slc16a10, Slc16a2, Slc17a6, Rfc1, Slc19a1, Dda1, Slc1a1, Slc1a3,
Slc1a4, Slc1a5, Slc22a23, Slc25a12, Slc25a13, Slc25a14, Slc25a16, Slc25a17, Slc25a19, Slc25a25, Slc25a26, Slc25a27, Slc25a28, Slc25a3, Slc25a30, Slc25a36, Slc25a38, Slc25a39, Slc25a4, Slc25a42, Slc25a51, Slc26a2, Slc27a4, Slc29a3, Slc2a12,
Slc2a13, Slc30a1, Slc30a4, Slc30a5, Slc33a1, Slc35a5, Slc35b1, Slc35b2, Slc35b3, Slc35b4, Slc35d1, Slc37a3, Slc38a1, Slc38a10, Slc38a6, Slc38a7, Slc38a9, Slc39a11, Slc39a14, Slc39a3, Slc39a6, Slc39a8, Slc39a9, Slc3a2, Slc43a2,
Slc43a3, Slc44a2, Slc48a1, Slc4a10, Slc4a1ap, Slc4a2, Slc4a3, Rft1, Slc52a3, Slc6a17, Slc6a6, Slc72a1, Slc75a1, Slc7a11, Slc7a5, Slc7a6os, Slc8b1, Slc9a1, Slc9b2, Slco3a1, Sltm, Slx1b, Smad1, Smad3, Smad4,
Smad5, Smad7, Smarca1, Smarca2, Smarca4, Smarca5, Smarcal1, Smarcc2, Smarcd3, Smc2, Smc3, Smchd1, Smg8, Smim11, Smim13, Smim15, Smim19, Smim41, Smim8, Smn1, Smoc2, Smo, Smpd2, Smpd4, Smpdl3b,
Snai1, Snai2, Snap29, Snap47, Snapc1, Snapc2, Snapc3, Snapc4, Sncaip, Sncb, Snf8, Snip1, Snorc, Snrnp35, Snrnp70, Snrpa, Snrpd1, Snrpd2, Sntg2, Snupn, Snw1, Snx1, Snx11, Snx24, Snx33,
Snx6, Soat1, Socs2, Socs6, Socs7, Sod2, Son, Sorbs1, Sorbs2, Sorcs2, Sort1, Sos1, Sox11, Sox5, Sox6, Sox8, Sp6, Spa17, Spag1, Spag4, Spag5, Spag9, Spata13, Spata2, Spata24,
Spata33, Spata7, Spats2, Spc24, Spc25, Spcs2, Spdyaos, Specc1, Spg11, Spg7, Sphk2, Spice1, Spin1, Spin4, Spindoc, Spire1, Spock3, Spop, Spout1, Spr, Spred2, Spred3, Sprtn, Spry1, Spryd3,
Spryd4, Spsb1, Sptbn1, Sptlc1, Sptlc2, Sptssa, Spty2d1, Sqle, Sqstm1, Sra1, Srbd1, Add1, Srebf2, Srfbp1, Srp68, Srpk1, Srpk2, Srprb, Srpx2, Srrd, Srrm2, Srrm3, Srsf1, Srsf2, Srsf4,
Srsf6, Ss18l2, Ssbp3, Ssc4d, Ssh2, Ssna1, Ssr2, Ssr3, Ssrp1, St13, St3gal2, St3gal4, St3gal5, St3gal6, St6galnac4, St6galnac6, St8sia2, St8sia4, Stac, Stag1, Stag2, Stam2, Stambp, Stard4, Stat1,
Stat6, Stau1, Stc1, Steap1, Steap2, Stil, Stimate, Stk16, Stk24, Stk25, Stk33, Stk39, Stmn1, Stn1, Stoml1, Ston2, Stox2, Stpg2, Strada, Strbp, Strip1, Strip2, Strn, Stt3a, Stx12,
Stx18, Stx6, Stx8, Stxbp4, Stxbp5, Styxl1, Sub1, Sucla2, Suclg1, Sugp2, Sulf2, Sumf1, Sumf2, Sumo2, Sun1, Sun2, Sun3, Supv3l1, Sv2c, Svbp, Sybu, Syce2, Syde1, Syf2, Syn3,
Syne1, Syne3, Synj2, Synpo, Synrg, Sys1, Syt6, Syt7, Szrd1, Tab1, Tacc2, Taco1, Tada2b, Taf10, Taf12, Taf13, Taf1b, Taf2, Taf4, Taf5, Taf6, Taf9, Taf9b, Tafa2, Taldo1,
Tamm41, Tanc1, Tanc2, Tango2, Tank, Taok2, Tap2, Tardbp, Tars2, Tasp1, Tatdn1, Tatdn2, Tatdn3, Tax1bp1, Tbc1d1, Tbc1d10a, Tbc1d14, Tbc1d15, Tbc1d19, Tbc1d2, Tbc1d20, Tbc1d22b, Tbc1d25, Tbc1d31, Tbc1d5,
Tbc1d7, Tbc1d9, Tbc1d9b, Tbcc, Tbccd1, Tbcd, Tbce, Tbck, Tbl1x, Tbl1xr1, Tbl2, Tbl3, Tbp, Tbrg1, Tbx15, Tbx18, Tcaim, Tcea1, Tceal8, Tceal9, Tcerg1, Me1, Tcf12, Tcf3, Tcf4, Tcf7,
Tcf7l2, Tchp, Tcp1, Tcp11l2, Tctn2, Tead1, Tecpr1, Tef, Tefm, Telo2, Polk, Tent4b, Tent5c, Terf1, Terf2ip, Tesmin, Tet3, Tex22, Tex26, Tex264, Tex30, Tfam, Tfb2m, Tfdp2, Tfeb,
Tfip11, Tfpt, Tgfb1i1, Tgfbi, Tgfbr1, Tgfbrap1, Tgif1, Tgif2, Tgm2, Thap11, Thap12, Thap3, Thap7, Thbs1, Thbs2, Thg1l, Thoc1, Thoc2, Thoc3, Thoc7, Thop1, Thrap3, Thrb, Thsd4, Thumpd1,
Thumpd2, Tiam1, Ticrr, Timm10b, Timm21, Timm22, Timm29, Timm44, Timm9, Timmdc1, Timp1, Timp2, Tiparp, Tirap, Tjap1, Tlcd2, Tle3, Tlk2, Tlr5, Tlx3, Tm2d1, Tm7sf2, Tm9sf3, Tm9sf4, Tmc6,
Tmc7, Tmed5, Tmed9, Tmem101, Tmem106b, Tmem107, Tmem109, Tmem115, Tmem119, Tmem120b, Tmem128, Tmem131, Tmem131l, Tmem140, Tmem141, Tmem150a, Tmem154, Tmem164, Tmem167b, Tmem17, Tmem185b, Tmem19, Tmem191, Tmem205, Tmem208,
Tmem209, Tmem214, Tmem216, Tmem219, Tmem222, Tmem223, Tmem230, Tmem231, Tmem237, Tmem240, Tmem242, Tmem243, Tmem245, Tmem248, Tmem25, Tmem258, Tmem259, Tmem26, Tmem260, Tmem33, Tmem38a, Tmem39a, Tmem39b, Tmem41a, Tmem43,
Tmem44, Tmem47, Tmem50a, Tmem50b, Tmem54, Tmem63a, Tmem65, Tmem69, Tmem70, Tmem80, Tmem86b, Tmem88, Tmem8b, Tmppe, Tmsb10, Tmsb4x, Tmtc1, Tmtc3, Tmub1, Tmx1, Tmx3, Tnfaip8, Tnfrsf1b, Tnfrsf21, Tnks,
Tnks2, Tnpo1, Tnrc18, Tnrc6a, Tnrc6b, Tnrc6c, Tns2, Tns3, Tob1, Tob2, Tomm20l, Tomm34, Tomm40, Tomm5, Top3a, Top3b, Tor1a, Tor1aip2, Tor1b, Tor2a, Tor3a, Tor4a, Tox, Tox3, Tpcn1,
Tpd52, Tpd52l1, Tpd52l2, Tpk1, Tpmt, Tppp3, Tpra1, Tpst1, Tra2a, Tra2b, Trabd, Traf1, Traf3, Traf5, Traf6, Trak1, Tram1l1, Trank1, Trap1, Trappc10, Trappc11, Trappc13, Trappc5, Trappc6a, Trappc6b,
Trdmt1, Trib1, Trib3, Tril, Trim15, Trim23, Trim24, Trim25, Trim36, Trim66, Trim68, Trim7, Trim9, Trip10, Trip13, Trip4, Trit1, Trmo, Trmt1, Trmt10c, Trmt1l, Trmt2a, Trmt44, Trmt5, Trmt61a,
Trmt9b, Trnt1, Troap, Trpc3, Trpc4ap, Trpc6, Trpm7, Trps1, Trub1, Tsacc, Tsc1, Tsc22d1, Tsc22d3, Tsc22d4, Tsen34, Tsen54, Tsga10, Tshr, Tsku, Tsn, Tsnax, Tspan15, Tspan3, Tspan4, Tspan6,
Tspyl1, Tspyl2, Tspyl4, Tspyl5, Tsr1, Tsr2, Tsr3, Tstd3, Ttbk1, Ttbk2, Ttk, Ttc13, Ttc17, Ttc36, Ttc4, Ttc8, Ttc9b, Tti2, Ttll10, Ttll12, Ttll13, Ttll3, Ttll4, Ttll7, Ttll9, Ttpa,
Ttpal, Ttyh2, Tuba1a, Tuba8, Tubb2a, Tubg1, Tubgcp2, Tubgcp3, Tubgcp5, Tubgcp6, Tufm, Tug1, Tulp4, Tusc1, Tusc2, Tut4, Tut7, Twf1, Twnk, Txlnb, Txn2, Txndc16, Txndc17, Txnip, Txnl1,
Txnl4a, Txnrd2, Tysnd1, Tyw1, Tyw3, U2af1, U2af2, Uap1, Uap1l1, Uba1, Uba2, Uba3, Uba5, Uba6, Ubald1, Ubap1, Ubap2, Ubap2l, Ube2a, Ube2b, Ube2d1, Ube2e1, Ube2g2, Ube2h, Ube2i, Ube2k,
Ube2l3, Ube2m, Ube2n, Ube2q2, Ube2s, Ube2t, Ube2v1, Ube2v2, Ube2w, Ube2z, Uba52, Ubiad1, Ubl4a, Ubl7, Ublcp1, Ubp1, Ubqln2, Ubr1, Ubr3, Ubr4, Ubr5, Ubtd2, Ubtf, Ubxn1, Uchl5,
Uck1, Ucma, Uevld, Ufd1, Ufl1, Ufm1, Ufsp2, Ugcg, Uggt1, Uggt2, Ugp2, Uhmk1, Uhrf2, Ulk2, Umps, Unc119b, Unc13a, Unc13d, Unc45a, Unc50, Unc5b, Unc5d, Unc93b1, Upf1, Upf3b,
Upp1, Uqcc2, Uqcc3, Uqcc5, Uqcrc1, Uqcrfs1, Uqcrh, Urgcp, Urm1, Use1, Usf1, Usf2, Usp15, Usp16, Usp18, Usp2, Usp24, Usp30, Usp31, Usp36, Usp37, Usp4, Usp40, Usp42, Usp45,
Usp48, Usp6nl, Usp8, Usp9x, Ust, Utp15, Utp20, Utp25, Uty, Uxt, Vac14, Vamp1, Vamp3, Vapb, Vasn, Vat1, Vcan, Vcl, Vcpip1, Vcpkmt, Vegfa, Vezf1, Vezt, Vgf, Vgll4,
Vhl, Vipr2, Vit, Vma22, Vmac, Vps13d, Vps25, Vps26b, Vps33a, Vps37c, Vps37d, Vps4a, Vps4b, Blm, Vps50, Vps53, Vps54, Vps8, Vps9d1, Vsig10, Vwa1, Vwa5a, Vwa8, Wac, Wasf1, Washc1,
Wasl, Wbp11, Wbp1l, Wdfy1, Wdr13, Wdr18, Wdr24, Wdr26, Wdr27, Wdr3, Wdr31, Wdr33, Wdr36, Wdr37, Wdr41, Wdr43, Wdr44, Wdr45b, Wdr47, Wdr48, Wdr55, Wdr5b, Wdr7, Wdr70, Wdr73,
Wdr74, Wdr76, Wdr83, Wdr90, Wfs1, Whrn, Wif1, Wipf2, Wipi1, Wipi2, Wls, Wnk1, Wrn, Wwc2, Wwtr1, Xaf1, Xiap, Xkr4, Xpc, Xpnpep1, Xpo4, Xpo5, Xpo6, Xrcc1, Rad51, Xrcc2,
Xrcc3, Xrcc6, Xrn1, Xrn2, Xtbd1, Yap1, Ybx1, Yes1, Yif1a, Yipf4, Yipf6, Yipf7, Yju2, Ylpm1, Ypel5, Ythdf1, Zbed3, Zbtb11, Zbtb16, Zbtb17, Zbtb2, Zbtb20, Zbtb21, Zbtb22, Zbtb24,
Zbtb33, Zbtb40, Zbtb41, Zbtb42, Zbtb43, Zbtb44, Zbtb48, Zbtb49, Zbtb7c, Zc3h11a, Zc3h12a, Zc3h12b, Zc3h12c, Zc3h14, Zc3h15, Zc3h3, Zc3h4, Zc3hav1, Zc3hav1l, Zc3hc1, Zcchc4, Zcchc7, Zcchc8, Zcchc9, Zcrb1,
Zcwpw1, Zdhhc12, Zdhhc14, Zdhhc19, Zdhhc2, Zdhhc4, Zdhhc6, Zeb2, Zfand1, Zfand2b, Zfc3h1, Zfhx3, Zfp1, Zfp28, Zfp36l1, Zfp57, Zfp62, Zfpl1, Zfx, Zfyve1, Zfyve16, Zfyve21, Zfyve26, Zfyve27, Zgpat,
Zkscan1, Zkscan3, Zkscan7, Zkscan8, Zmat2, Zmat5, Zmiz1, Zmpste24, Zmym1, Zmym6, Zmynd10, Zmynd11, Znfx1, Znrf1, Znrf3, Zpbp2, Zranb2, Zrsr2, Sp2, Zscan12, Zscan22, Zscan26, Zscan30, Zswim6, Zswim7,
Zswim8, Zup1, Zw10, Zwilch, Zxdc, Zyg11a, Zzef1

Study: PMID:27471255
